Organism: Homo sapiens
Source: Harmonizome dataset TISSUES Experimental Tissue Protein Expression Evidence Scores
Set type: tissue
Association: protein-tissue associations by integrating evidence from experimental studies
Measurement: association by data aggregation

Genes (109):
- TMSB4XP8 (TMSB4X pseudogene 8)
- TMSB4X (thymosin beta 4 X-linked)
- SERPINE2 (serpin family E member 2)
- RTN4 (reticulon 4)
- PGAM4 (phosphoglycerate mutase family member 4)
- PTX3 (pentraxin 3)
- RPL39 (ribosomal protein L39)
- RPS15A (ribosomal protein S15a)
- NPM1 (nucleophosmin 1)
- RPL41 (ribosomal protein L41)
- LDHA (lactate dehydrogenase A)
- RPL36A (ribosomal protein L36a)
- EEF2 (eukaryotic translation elongation factor 2)
- SERPINE1 (serpin family E member 1)
- CCL2 (C-C motif chemokine ligand 2)
- RPL34 (ribosomal protein L34)
- RPL32 (ribosomal protein L32)
- RPL30 (ribosomal protein L30)
- POSTN (periostin)
- TGFBI (transforming growth factor beta induced)
- RPL27A (ribosomal protein L27a)
- PGAM1 (phosphoglycerate mutase 1)
- EML6 (EMAP like 6)
- RPLP1 (ribosomal protein lateral stalk subunit P1)
- RPLP0 (ribosomal protein lateral stalk subunit P0)
- NUP210L (nucleoporin 210 like)
- CCN2 (cellular communication network factor 2)
- RPS13 (ribosomal protein S13)
- RPS11 (ribosomal protein S11)
- RPS16 (ribosomal protein S16)
- HSPA8 (heat shock protein family A (Hsp70) member 8)
- RPS7 (ribosomal protein S7)
- RPS6 (ribosomal protein S6)
- RPS5 (ribosomal protein S5)
- RPS9 (ribosomal protein S9)
- RPS8 (ribosomal protein S8)
- RPL28 (ribosomal protein L28)
- RPL24 (ribosomal protein L24)
- RPL27 (ribosomal protein L27)
- RPL23 (ribosomal protein L23)
- COL3A1 (collagen type III alpha 1 chain)
- HSPA5 (heat shock protein family A (Hsp70) member 5)
- RPS27A (ribosomal protein S27a)
- RPS15 (ribosomal protein S15)
- RPS19 (ribosomal protein S19)
- RPS18 (ribosomal protein S18)
- SNX22 (sorting nexin 22)
- VIM (vimentin)
- COL1A1 (collagen type I alpha 1 chain)
- RPS26P6 (ribosomal protein S26 pseudogene 6)
- RPL17 (ribosomal protein L17)
- RPL11 (ribosomal protein L11)
- PLEKHA7 (pleckstrin homology domain containing A7)
- SRPX (sushi repeat containing protein X-linked)
- TPT1 (tumor protein, translationally-controlled 1)
- CALM2 (calmodulin 2)
- RPS28 (ribosomal protein S28)
- RPS29 (ribosomal protein S29)
- SNX32 (sorting nexin 32)
- CKAP4 (cytoskeleton associated protein 4)
- OAZ1 (ornithine decarboxylase antizyme 1)
- RPL8 (ribosomal protein L8)
- RPL9 (ribosomal protein L9)
- RPL6 (ribosomal protein L6)
- RPL4 (ribosomal protein L4)
- RPL5 (ribosomal protein L5)
- RACK1 (receptor for activated C kinase 1)
- RPS23 (ribosomal protein S23)
- RPS25 (ribosomal protein S25)
- RPS24 (ribosomal protein S24)
- ENO1 (enolase 1)
- RPL17P9 (ribosomal protein L17 pseudogene 9)
- RPL18A (ribosomal protein L18a)
- MGP (matrix Gla protein)
- TIMP1 (TIMP metallopeptidase inhibitor 1)
- TUBA1A (tubulin alpha 1a)
- YBX1 (Y-box binding protein 1)
- UBA52 (ubiquitin A-52 residue ribosomal protein fusion product 1)
- COL1A2 (collagen type I alpha 2 chain)
- RPL37A (ribosomal protein L37a)
- RPS26 (ribosomal protein S26)
- FTH1 (ferritin heavy chain 1)
- S100A11 (S100 calcium binding protein A11)
- RHOA (ras homolog family member A)
- RBFOX2 (RNA binding fox-1 homolog 2)
- RPL37 (ribosomal protein L37)
- P4HB (prolyl 4-hydroxylase subunit beta)
- MYL6 (myosin light chain 6)
- LGALS1 (galectin 1)
- FN1 (fibronectin 1)
- EIF1 (eukaryotic translation initiation factor 1)
- RPS3A (ribosomal protein S3A)
- KIF23 (kinesin family member 23)
- CD63 (CD63 molecule)
- SPARC (secreted protein acidic and cysteine rich)
- EFEMP1 (EGF-like fibulin extracellular matrix protein 1)
- ANXA5 (annexin A5)
- S100A10 (S100 calcium binding protein A10)
- B2M (beta-2-microglobulin)
- IGFBP7 (insulin like growth factor binding protein 7)
- H2AZ1 (H2A.Z variant histone 1)
- TMSB10 (thymosin beta 10)
- MYL12A (myosin light chain 12A)
- MMP1 (matrix metallopeptidase 1)
- FSTL1 (follistatin like 1)
- UBB (ubiquitin B)
- UBC (ubiquitin C)
- ANXA1 (annexin A1)
- MYL6B (myosin light chain 6B)

Set: leaf
A lateral outgrowth from a plant stem that is typically a flattened expanded variably shaped greenish organ, constitutes a unit of the foliage, and functions primarily in food manufacture by photosynthesis. (BRENDA Tissue and Enzyme Source Ontology, BTO_0000713)
